Organism: Rattus norvegicus
Source: Rat Genome Database disease ontology annotations
Evidence codes: ISO sequence orthology; ISS sequence or structural similarity

Genes annotated directly (4):
- Gp1ba (glycoprotein Ib platelet subunit alpha): ISO from CTD; ISO from OMIM; ISO from ClinVar PMID:10089893; 7 more | treatment, ISO PMID:22044935
- Gp1bb (glycoprotein Ib platelet subunit beta): ISO from CTD; ISO from OMIM; ISO PMID:12945881; 4 more | severity, ISO PMID:28131619
- Gp9 (glycoprotein IX (platelet)): ISO from CTD; ISO from OMIM; ISO from ClinVar PMID:15351858; 1 more | severity, ISO PMID:28131619
- Vwf (von Willebrand factor): ISO PMID:14717981

Disease: Bernard-Soulier syndrome
A blood coagulation disease characterized by autosomal recessive inheritance of mucosal bleeding, purpuric skin bleeding, epistaxis, and menorrhagia with prolonged bleeding times, enlarged platelets and absence of platelet aggregation in response to von Willebrand factor that has material basis in mutation in the GP1BA gene, the GP1BB gene, or the GP9 gene which are subunits of the platelet membrane von Willebrand factor receptor complex, glycoprotein Ib. The forms of BSS caused by homozygous or compound heterozygous mutation in these genes are here referred to as types A1, B, and C, respectively.
Identifier: DOID:2217
Synonyms: BDPLT1; Bernard-Soulier thrombopathy; BSS; deficiency of platelet glycoprotein 1b; deficiency of platelet glycoprotein Ib; Giant Platelet Syndrome
Parent terms: is a autosomal recessive disease; is a blood platelet disease; is a syndrome; is a Inherited Blood Coagulation Disease
Child terms with annotated genes: Bernard-Soulier syndrome type A2 (1); Bernard-Soulier Syndrome Type A1 (1); Bernard-Soulier Syndrome, Type C (1); Bernard-Soulier Syndrome, Autosomal Dominant (1)
